# homogentisate catabolic process

Organism: Caenorhabditis elegans
Source: Gene Ontology annotations
Aspect: biological process
Evidence codes: IBA biological aspect of ancestor

The chemical reactions and pathways resulting in the breakdown of homogentisate.

Genes annotated directly (1):
- fah-1 (Fumarylacetoacetase): involved in, IBA

Identifier: GO:1902000
Synonyms: homogentisate breakdown; homogentisate catabolism; homogentisate degradation
Parent terms: is a phenol-containing compound catabolic process; is a benzene-containing compound metabolic process; is a monocarboxylic acid catabolic process
